Signature: Liver_Liu03_8genes
Species: Homo sapiens
Database: GeneSigDB
Description: Tab 3. Genes whose regulation is induced by NF-IL6 3'UTR  found by cDNA array analysis; Up-regulated genes
Tissue: Liver
Study organism: Human
Platform: Custom cDNA Array
Source paper: PMID 14728809, Table3a1

Genes (7):
- HMGXB4 (HMG-box containing 4)
- RRM2B (ribonucleotide reductase regulatory TP53 inducible subunit M2B)
- GPR37 (G protein-coupled receptor 37)
- NR4A3 (nuclear receptor subfamily 4 group A member 3)
- RGS1 (regulator of G protein signaling 1)
- SHARPIN (SHANK associated RH domain interactor)
- ADPRM (ADP-ribose/CDP-alcohol diphosphatase, manganese dependent)
